G protein-coupled receptors
Homo sapiens, HGNC gene groups

Receptors which transduce extracellular signals across the cell membrane. At the external side they receive a ligand (a photon in the case of opsins), and at the cytosolic side they activate a guanine nucleotide-binding (G) protein. These receptors are hydrophobic proteins that cross the membrane seven times.

Identifier: HGNC group 139
Parent terms: subgroup of 7TM proteins
Child terms with annotated genes: G protein-coupled receptors, Class A rhodopsin-like (1166); G protein-coupled receptors, Class B secretin-like (48); G protein-coupled receptors, Class C metabotropic glutamate/pheromone (19); G protein-coupled receptors, Class F frizzled (FZD) (11); Taste receptors (42); Vomeronasal receptors (VN1R, VN2R) (129)

G protein-coupled receptors, Class A rhodopsin-like (1166):
OR7D11P, OR5T2, RRH, OR10A3, OR8J2, OR13D1, OR6C66P, OR10AB1P, HCAR3, OR8B9P, LGR6, OR2L5, P2RY12, OR2T3, OR2T35, PTGFR, OR10N1P, OR4N4, OR51C1, OR10AA1P, OPRL1, OR52N5, OR5L2, OR1L3, OR5H14,
OR2X1P, BDKRB2, OR4G11P, OR7E11P, OR2AK2, OR1M1, OR4A16, OR5M11, OR2Z1, GPR18, GPR37L1, OR5M10, OR6B2, OR51F2, OR11H3P, OR13E1P, OR8A3P, OR10G7, OR10AG1, OR8B1P, ADRB1, C5AR1, CHRM4, OR7E38P, OR7E66P,
OR8J1, OR2W3, DRD3, GPR142, OR5K1, OR7E22P, OR51A7, OR7E101P, NPY4R, OR11H13P, GPR39, CCR4, LPAR6, OR5BN2P, OR13G1, OR7E154P, OR56A4, LPAR2, OR10V3P, OR4K13, OR1F1, OR2U2P, CCKAR, OR9A4, OR7E125P,
OR7E12P, OR4F1P, OR4K2, OR1J1, OR13C5, OR4A5, GPR173, OR2H2, HTR2C, OR5D2P, OPN1MW3, OR1C1, TAAR5, OR4L1, OR6M2P, OR10AD1, OR9K1P, OR2W5, OR10K2, HTR1B, OR10V7P, ADRA2A, OR7E140P, OR4F7P, OR7E18P,
OR4F4, OR5C1, CX3CR1, OR11K1BP, OR6E1P, OR7G2, MC1R, OR10D4P, OR7E91P, OR11A1, OR4F15, OR5H3P, OR2H1, QRFPR, OR10A4, OR51AB1P, OR8G7P, OR4K17, GPR171, GPR65, SSTR5, OR5BH1P, OR5AL2P, CMKLR1, OR4B2P,
OR4H12P, OR8R1P, OR56A5, OR6C3, OR5H2, PRLHR, OR1L1, OR1R1, OR7E33P, OR4F8P, OR51F5P, OR12D1, GPR12, OR5B15P, OR2AQ1P, OR2AG1, OR5G3, OR1L4, OR2T27, OR11H7, OXER1, ADORA2B, OR7E23P, OR7E31P, GPR27,
OR6C76, OR6K4P, PITPNM3, OR52T1P, OR1D2, OR5AK1P, OR12D3, PROKR2, OR13F1, GPR132, OR9G4, OR7G3, OR10AF1P, OR51B8P, OR2Y1, OR8S1, OR5M12P, OR5AH1P, OR6V1, ACKR1, OR2J1, OR2AT1P, GPR84, OR7E103P, OR56B2,
OR11J1P, SSTR4, OR51E2, MRGPRF, MC3R, OR5H8, CMKLR2, OR10G4, OR5D3, GPR37, OR2A1, OR2N1P, OR2B2, OR11L1, OR2A2, OR4A46P, OR5H1, OR2L2, OR51G1, OR6J1, OR52E6, NPY6RP, OR2U1P, OR2W4P, OR5W1P,
OR4A43P, OR5D18, OR1H1P, OR7C1, OR5AZ1P, GPR45, OR4G4P, OR52K2, OR11H4, OR4A11P, OR1L8, OR51A5P, OR11G1P, C5AR2, RXFP1, OR14C36, OR5B3, OR1G1, OR4A3P, OR51T1, OR10D5P, OR2A9P, AVPR1B, OR10W1, OR2C3,
OR2A15P, OR10J4, GPR150, NPSR1, OR6M3P, OR52J1P, OR52E4, OR7G15P, OR2L1P, ADRA1A, OR4N4C, FPR1, CXCR4, GPR119, OR4H6P, GPR3, OR51E1, OR4F17, OR6K6, OR6U2P, OPN1LW, OR7E97P, OR7E8P, FFAR2, ADORA1,
OR10Z1, OR10J7P, OR1L6, OR5M9, GPR61, OR5AS1, OR14A2, HRH2, OR7D2, OR4A1P, RXFP2, OR8B6P, OR8J3, GPR6, OR2R1P, NPBWR2, OR11J2P, OR4M1, OR4F8BP, OR13C7, OR1E3, OR10D1P, OR52S1P, GNRHR2, OR2AM1P,
OR2AL1P, OR7E162P, OR1A1, OR7E1P, OR8K3, OR10P1, CCR10, GPR79P, OR14L1, OR5K3, OPRM1, OR2T32P, P2RY8, OR52I2, OR4S2, GPR153, OR7A19P, OR56B3P, MRGPRX1, P2RY2, OR4R1P, OR10H5, OR10J1, OR4K12P, OR8U8,
OR4C45, OR8B12, OR6C69P, OR8C1P, OR2A4, OR8A2P, OR5BN1P, HCRTR2, OR51B5, OR6Q1, OR3A1, GPR148, OR13D2P, OR4Q1P, HCAR2, OR8I2, OR1A2, GPR32, OR2T5, OR8D4, OR7E29P, OR5S1P, OR2L8, PTGER2, OR4D8P,
HTR6, OR4N2, GPR20, OR5W2, CCR3, OR5AC1, OR4D9, OR2A12, OR2T4, OR4A7P, OR1J2, OR5AM1P, CCR5, OR5I1, OR7E156P, GPR34, CHRM2, OR4C11, OR6X1, OR5G4P, LPAR1, LGR5, S1PR3, OPN4, HTR2A,
NPY1R, GPR62, OPN1MW2, OR5BB1P, MAS1L, OR4A49P, OR52J2P, OR52B1P, OR7E86P, OR5AK4P, CCR2, OR1X5P, OR14A16, OR7E111FP, OR7E136P, OR1J4, OR7E116P, OR7A18P, OR56A7P, OR8H3, OR10V2P, OR11H6, OR2K2, OR5P1P, OR7E2P,
OR5D16, OR2A42, OR10G6, GPR25, OR6K1P, PTAFR, OR2T7, OR2S2, P2RY14, OR13K1P, DRD5, OR7E108P, OR51B3P, OR5BL1P, OR13Z3P, OR3A4P, OR11K1P, OR1K1, OR2A25, KISS1R, OR5M3, OR4K8P, OR4V1P, OR4F21, OR1P1,
OR7E148P, LHCGR, OR2B8, OR8A1, OR4N5, OR8V1P, CHRM1, P2RY11, OR5AK2, NPY2R, UTS2R, OR2E1P, DRD1, OR2J3, OR4C49P, OR13C1P, OR51A8P, OR7E128P, GPR101, OR2A20P, OR6C2, GPR161, OR4U1P, OR13C6P, OR4K14,
GPR139, OR5B12, OR51I2, OR52N1, OR2L6P, OR7E106P, OR2L9P, GPR21, OR6C72P, GPR176, OR5H4P, OR7E155P, OR1D3P, OR10A6, OR5AK3P, OR5A2, OR5AR1, OR4C16, OR2D3, TACR1, OR4M2B, OR2F1, LPAR4, OR2AO1P, OR5AP1P,
OR2A14, CCR9, CCKBR, TBXA2R, OR7E59P, GPR26, OR51I1, OR2BH1P, OR4D10, OR7E111P, OR7E16P, OR52Y1P, OR5BS1, OR14K1, OR5M1, OR4W1P, OR52A5, OR8K5, OR2G1P, OR51H1, F2RL3, OR2V1, AGTR2, OR2AP1, OR13A1,
OR2I1, GPR19, OR8K2P, OR52B3P, OR6L1P, OR10K1, OR2M4, OPN1MW, OR8I1P, MRGPRX3, OR51B6, TAAR2, HRH4, OR2AJ1, OR4C13, OR10G3, OR4K4P, MRGPRG, OR52P1, OR51K1P, OR56B4, OR10U1P, ADRA2B, OR2T33, GPR149,
OR7E149P, OR7C2, OR52N4, CCR1, OR7A11P, OR4R2P, OR5B17, OR13C8, OR52E3P, RHO, ADORA3, LPAR3, OR10R3P, OR10G5P, OR7E15P, TAAR3P, OR4X1, OR1D4, OR4A12P, OR4F16, OR10A5, OR13C4, OR9H1, OR52D1, OR8B4,
OR3A5P, HRH3, OR5AU1, OR10C1, OR1Q1BP, OR5G1P, OR4F3, P2RY13, OR2M5, TAAR7P, OR51C4P, OR7E94P, MCHR2, TAAR8, OR2L13, OR7E130P, OR10G2, OR5J2, OR4A2P, GPR135, MRGPRD, OR7G1, OR2T10, OPRD1, OR52M1,
OR7D1P, OR7E53P, P2RY10, OR7E19P, OR2B7P, OR4A8, OR4G3P, FFAR1, OR4A47, GPR33, OR6R1P, OR52K1, OR7E87P, OR5P4P, OR9A3P, OR7E55P, OR6C64P, OR12D2, OR52E8, GPR146, P2RY4, OR2T1, OR4A4P, OR8X1P, NTSR1,
OR52L1, OR11H2, OR5M14P, GHSR, OR4X7P, TRHR, OR7E145P, OR5BE1P, OR5B10P, OR13H1, FPR2, OR4A15, ACKR5, OR13J1, OR4A19P, OR7E85P, OR9G2P, OR4A50P, OR10J2P, SSTR3, OPN1SW, OR6K3, CCR6, OR11G2, OR5V1,
OR11Q1P, OR7E36P, ADRB2, OR5AO1P, OR7E13P, OR10G8, OR7K1P, DRD2, OR51J1, OR4K5, OR4Q2, ACKR3, OR5B21, OR2A41P, OPRK1, OR8D2, OR7E93P, OR6C68, OR4N3BP, CXCR3, OR5A1, GNRHR, OR7E35P, GPR4, OR8B10P,
OR4C3, GPR85, OR4D11, OR52B2, OR4A18P, OR8B8, OR9A2, OR2AD1P, OR4F28P, OR2F2, NTSR2, OR7E84P, OR4C12, OR2W6P, OR51A2, GPR42, NPBWR1, OR4A13P, OR7E160P, CCRL2, OR4C4P, OR5M4P, OR11J6P, MC5R, OR52X1P,
OR7E37P, OR6A2, OR7E47P, OR2G6, NMUR1, OR7E110P, OR8G2P, OR2AT4, S1PR2, OR5M6P, OR7E4P, OXTR, OR51P1P, OR2W1, OR7A1P, GPR87, OR4A45P, OR6R2P, CXCR2, OR6T1, OR9Q2, FFAR4, OR2T29, OR52W1, OR3B1P,
HCAR1, OR5BK1P, OR6W1P, OR6D1P, OR11H12, OR10Q2P, OR6M1, TACR3, OR8H2, OR2W2P, OR4A14P, OR4C48P, ADRA2C, GPR15, OR56A3, OR6N1, OR2AE1, ADRA1D, OR5M2P, OR4K15, OR10T2, OR5M5P, OR7E90P, OR56A1, OR7A5,
OR2T6, OPN5, AGTR1, OR6Y1, OR2J2, OR52H2P, OR1S1, OR6C73P, OR7E24, GPBAR1, OR2M2, OR5P2, OR8I4P, OR7E126P, SSTR2, OR2C1, OR10B1P, PROKR1, P2RY6, OR10AH1P, OR11J7P, OR1X1P, OR7M1P, OR14J1, OR2A5,
OR7E96P, OR4A21P, OR52U1P, OR52V1P, OR2AS2P, GPR141, OR2Q1P, OR1D5, OR7E100P, OR10X1, OR2A13P, TAAR1, OR52B6, OR9Q1, OR7E41P, OR2T11, OR4A10P, OR13I1P, GPR162, OR8S21P, F2RL1, OR4K1, OR2T34, OR55B1P, OR13D3P,
OR1N2, OR1AA1P, OR2H4P, OR2T2, PTGDR, OR7E85BP, MCHR1, ADRA1B, OR5E1P, OR8B5P, EDNRB, OR7E83P, HRH1, GPR50, OR52P2P, OR9G1, OR52E2, OR4F6, OR51S1, OR10AE1P, OR4D6, OR4C10P, OR2B11, OR51B4, OR7E99P,
OR7E43P, OR10V1, GPR17, OR7A8P, GPR68, OR2AT2P, OR4C1P, OR2G3, OR4N3P, OR52B5P, EDNRA, OR7E157P, CCR8, OR5P3, OR51A10P, TACR2, OR1B1, OR10J5, OR51F3P, GPR55, OR5AP2, OR4D7P, OR4P4, OR5T3, OR5H6,
OR7E104P, NMUR2, HTR1F, OR51A9P, OR13Z2P, OR7E62P, OR7E46P, OR5BR1P, OR6C75, PTGER3, GPR151, OR52H1, OR4Q3, OR10R2, CXCR5, OR1I1, OR8D1, CNR2, S1PR4, HTR1E, OR5B19P, GPR152, GPR174, ADRB3, OR1N1,
OR5B2, OR51A1P, OR4K11P, OR10Y1P, OR4E2, OR4D2, OR5AN2P, OR1E2, OR10AC1, OR7E28P, OR1F2P, OR5D14, OR9P1P, OR2J4P, OR2T12, OR10H1, LTB4R2, OR5M13P, GPR83, OR4G2P, CNR1, OR5K4, OR4T1P, OR2AI1P, OR5M8,
OR13C3, OR2H5P, OR7E14P, AVPR2, OR10Q1, GPR63, GPR35, TSHR, OR5BT1P, OR7E159P, OR2AF1P, OR7E129P, OR4B1, OR4A44P, OR10S1, OR51Q1, OR2B6, MC4R, OR4C9P, GALR1, OR2G2, OR52A4P, OR4S1, LGR4, OR52E5,
GPR82, OR7E10P, OR51F1, OR5H5P, OR8B7P, OR4C5, OR52R1, OR8G5, MLNR, OR10AK1P, HTR1A, OR4A41P, OR4X2, OR7H2P, OR2A7, OR9S24P, OR7D4, OR10G1P, OR4K3, OR10T1P, OR2L3, OR1S2, OR4A42P, OR51L1, OR3A2,
OR8G3, OR10G9, OR5T1, OR1AB1P, OR52N3P, OR9N1P, OR4K16P, P2RY1, OR5BP1P, OR1Q1, OR6P1, GPR22, NPFFR1, OR4G6P, OR10H2, OR4C46, OR13C9, OR5D13, SSTR1, RXFP4, OR52A1, OR5F2P, OR4G1P, OR5H7P, OR5AW1P,
OR8U1, OR9G9, OR5AC4P, OR8H1, OR6C70, S1PR5, OR52N2, OR10A2, ACKR4, OR51A6P, OR7A2P, OR3D1P, CYSLTR2, OR6C65, OR4C50P, OR9I3P, OR51B2, OR8Q1P, OR6K5P, OR52M2P, GPR31, OR10J3, OR5BM1P, PTGER4, OR1F12P,
OR7E102P, OR10J8P, OR4F2P, OR6S1, OR52E1, MTNR1A, S1PR1, TAAR4P, OR4P1P, ADORA2A, OR5K2, OR10AE3P, OR4A9P, OR4C7P, OR11N1P, OR52B4, SUCNR1, OR6C1, OR11I1P, OR4C6, OXGR1, OR5AL1, OR4R3P, CXCR6, GALR2,
OR6K2, AVPR1A, GPR88, OR5F1, RGR, OR5BQ1P, OR7E7P, FPR3, HTR4, OR6C7P, CYSLTR1, F2RL2, OR4C14P, OR7A10, MRGPRE, OR6C74, OR7E158P, OR2V2, OR7H1P, GPR75, OPN3, LPAR5, OR52J3, OR2T8, OR7E161P,
GPR183, OR4M2, OR8F1P, MAS1, OR56B1, OR6F1, OR11K2P, NPFFR2, OR7E5P, OR2AG2, OR9L1P, OR10H4, PTGDR2, BDKRB1, CCR7, OR8B3, OR11H1, OR5J7P, GPR52, DRD4, OR51M1, OR7E25P, OR10D3, OR5AC2, OR8T1P,
OR2M7, HTR1D, OR8L1P, OR4E1, OR9G3P, OR10H3, OR5AN1, OR6C71P, OR51H2P, OR1M4P, OR5B1P, OR4A48P, GPR160, OR5D15P, OR6N2, OR52Q1P, APLNR, HTR7, FFAR3, OR7A17, OR51A3P, OR9M1P, OR51D1, OR8B2, OR2A3P,
OR4F14P, OR10J6P, OR7E115P, OR6C6, OR7E121P, OR51V1, OR51A4, XCR1, HTR5BP, MRGPRX4, OR3A3, OR9I1, OR10A7, LTB4R, OR2B3, OR4C15, OR51N1P, OR4A6P, OR7E89P, GPER1, OR5M7P, OR2S1P, OR10R1P, OR7E109P, ACKR2,
OR52L2P, OR5AQ1P, OR4C2P, OR2B4P, C3AR1, HTR5A, OR8U3, OR5BD1P, OR13C2, OR7E105P, OR11J5P, PTGER1, OR4F29, OR13Z1P, OR4D5, F2R, OR5D17P, OR52I1, OR4K7P, OR4A17P, OR8G1, OR5G5P, OR52Z1, OR8U9, OR4F5,
OR5H15, CXCR1, OR5J1P, OR4K6P, OR6C5P, OR2AH1P, OR11H5P, OR9A1P, FSHR, GPR78, OR8K1, OR5BJ1P, OR4F13P, OR7E26P, TAAR6, OR1E1, OR1AC1P, OR6C4, OR10J9P, HTR2B, OR7E163P, MC2R, OR51F4P, OR11M1P, OR7E122P,
PTGIR, OR51R1P, RXFP3, MRGPRX2, OR6B1, OR2D2, OR52K3P, OR6B3, OR9I2P, OR9K2, OR2M3, OR11P1P, OR7A3P, OR5BC1P, OR8K4P, OR7E117P, OR5BA1P, OR7E39P, CHRM3, OR52E7P, OR51G2, TAAR9, OR14I1, OR4A40P, OR2M1P,
OR6L2P, CHRM5, MTNR1B, OR7L1P, OR7E21P, NPY5R, OR2AS1P, OR5L1, GALR3, OR2P1P, OR4D1, HCRTR1, OR4H6BP, OR7A15P, OR9R1P, OR4N1P

G protein-coupled receptors, Class B secretin-like (48):
ADCYAP1R1, ADGRA1, ADGRA2, ADGRA3, ADGRB1, ADGRB2, ADGRB3, ADGRD1, ADGRD2, ADGRE1, ADGRE2, ADGRE3, ADGRE4P, ADGRE5, ADGRF1, ADGRF2P, ADGRF3, ADGRF4, ADGRF5, ADGRG1, ADGRG2, ADGRG3, ADGRG4, ADGRG5, ADGRG6,
ADGRG7, ADGRL1, ADGRL2, ADGRL3, ADGRL4, ADGRV1, CALCR, CALCRL, CELSR1, CELSR2, CELSR3, CRHR1, CRHR2, GCGR, GHRHR, GIPR, GLP1R, GLP2R, PTH1R, PTH2R, SCTR, VIPR1, VIPR2

G protein-coupled receptors, Class C metabotropic glutamate/pheromone (19):
- GPRC5C (G protein-coupled receptor class C group 5 member C)
- GPRC5B (G protein-coupled receptor class C group 5 member B)
- GRM1 (glutamate metabotropic receptor 1)
- CASR (calcium sensing receptor)
- GPR179 (G protein-coupled receptor 179)
- GABBR1 (gamma-aminobutyric acid type B receptor subunit 1)
- GRM8 (glutamate metabotropic receptor 8)
- GABBR2 (gamma-aminobutyric acid type B receptor subunit 2)
- GRM7 (glutamate metabotropic receptor 7)
- GPRC6A (G protein-coupled receptor class C group 6 member A)
- GPRC5A (G protein-coupled receptor class C group 5 member A)
- GRM2 (glutamate metabotropic receptor 2)
- GPRC5D (G protein-coupled receptor class C group 5 member D)
- GRM3 (glutamate metabotropic receptor 3)
- GPR158 (G protein-coupled receptor 158)
- GPR156 (G protein-coupled receptor 156)
- GRM5 (glutamate metabotropic receptor 5)
- GRM4 (glutamate metabotropic receptor 4)
- GRM6 (glutamate metabotropic receptor 6)

G protein-coupled receptors, Class F frizzled (FZD) (11):
FZD1 FZD10 FZD2 FZD3 FZD4 FZD5 FZD6 FZD7 FZD8 FZD9 SMO

Taste receptors (42):
TAS1R1, TAS1R2, TAS1R3, TAS2R1, TAS2R10, TAS2R12P, TAS2R13, TAS2R14, TAS2R15P, TAS2R16, TAS2R18P, TAS2R19, TAS2R2, TAS2R20, TAS2R22P, TAS2R3, TAS2R30, TAS2R31, TAS2R33, TAS2R36, TAS2R37P, TAS2R38, TAS2R39, TAS2R4, TAS2R40,
TAS2R41, TAS2R42, TAS2R43, TAS2R45, TAS2R46, TAS2R5, TAS2R50, TAS2R60, TAS2R62P, TAS2R63P, TAS2R64P, TAS2R67P, TAS2R68P, TAS2R6P, TAS2R7, TAS2R8, TAS2R9

Vomeronasal receptors (VN1R, VN2R) (129):
VN1R18P VN1R62P VN1R42P VN1R86P VN1R49P VN1R107P VN1R61P VN1R17P VN1R1 VN1R93P VN2R10P VN2R13P VN1R78P VN1R59P VN1R11P VN1R77P VN1R110P VN1R101P VN1R81P VN1R7P VN1R36P VN1R46P VN1R112P VN2R9P VN1R96P
VN1R3 VN1R68P VN1R106P VN1R19P VN1R85P VN1R53P VN1R103P VN1R55P VN1R12P VN1R108P VN1R47P VN1R83P VN1R70P VN1R5 VN1R38P VN1R2 VN1R28P VN1R63P VN1R65P VN1R39P VN1R26P VN1R8P VN1R64P VN1R99P VN2R12P
VN1R89P VN1R22P VN1R24P VN1R111P VN1R4 VN1R82P VN1R23P VN1R88P VN1R45P VN2R11P VN1R44P VN1R51P VN1R16P VN1R43P VN1R13P VN1R31P VN2R17P VN1R71P VN2R16P VN1R57P VN1R54P VN1R34P VN1R73P VN2R15P VN1R92P
VN1R75P VN1R87P VN1R30P VN1R40P VN1R25P VN1R100P VN2R19P VN2R7P VN1R15P VN1R56P VN2R18P VN1R29P VN1R35P VN1R9P VN1R105P VN1R91P VN1R20P VN1R80P VN1R69P VN2R14P VN2R21P VN1R74P VN1R32P VN1R66P VN1R60P
VN1R94P VN1R109P VN1R27P VN1R104P VN2R20P VN1R58P VN1R41P VN1R37P VN1R14P VN1R6P VN1R95P VN1R72P VN1R102P VN1R98P VN1R97P VN1R21P VN2R2P VN1R67P VN1R48P VN1R52P VN2R1P VN2R3P VN1R79P VN1R76P VN1R10P
VN1R33P VN1R90P VN1R84P VN2R6P
